# positive regulation of opsonization

Organism: Sus scrofa
Source: Gene Ontology annotations
Aspect: biological process
Evidence codes: IEA electronic annotation

Any process that activates or increases the frequency, rate or extent of opsonization.

Genes annotated directly: involved in, IEA (5):
COLEC11, FCN2, MBL2, MYO18A, COLEC10

Identifier: GO:1903028
Synonyms: up regulation of opsonization; up-regulation of opsonization; upregulation of opsonization
Parent terms: is a positive regulation of immune effector process; is a positive regulation of phagocytosis; is a regulation of opsonization
Regulates: positively regulates opsonization
